IL1VR
Caenorhabditis elegans, WormBase anatomy annotations

Inner labial neuron

Identifier: WBbt:0004547
Parent terms: is a IL1 neuron; is a head neuron; part of IL sensillum ventral right; part of anterior ganglion (post)

Genes expressed here (46):
- mapk-15 (Mitogen-activated protein kinase 15): WBPaper00051560 | enriched, WBPaper00061340
- egl-4 (cGMP-dependent protein kinase;cGMP-dependent protein kinase egl-4): WBPaper00005621
- lin-41 (Protein lin-41): WBPaper00061922
- ceh-48 (One cut domain family member): WBPaper00060123 | enriched, WBPaper00061340
- lys-1 (Lysozyme-like protein 1): WBPaper00005382
- sax-7 (Fibronectin type-III domain-containing protein;Neuroglian): uncertain
- tcl-2 (T-cell defective protein 2): WBPaper00005832
- trpa-1 (Ion transport domain-containing protein;Transient receptor potential cation channel subfamily A member 1 homolog): WBPaper00029313
- eat-20 (Abnormal pharyngeal pumping eat-20): WBPaper00003907
- elp-1 (Echinoderm microtubule-associated protein-like elp-1;HELP domain-containing protein): WBPaper00032363
- unc-8 (Degenerin unc-8): WBPaper00064848 | enriched, WBPaper00061340
- osm-6 (Intraflagellar transport protein 52 C-terminal domain-containing protein): WBPaper00002980 | enriched, WBPaper00061340
- sox-2 (HMG box domain-containing protein;Transcription factor sox-2): WBPaper00047042; WBPaper00048517 | enriched, WBPaper00061340
- nmgp-1 (Neuronal Membrane GlycoProtein): WBPaper00062210
- eat-4 (Major facilitator superfamily (MFS) profile domain-containing protein;putative vesicular glutamate transporter eat-4): WBPaper00044482; WBPaper00060815; WBPaper00064848 | enriched, WBPaper00061340
- unc-7 (Innexin;Innexin unc-7): WBPaper00034741
- egl-43 (Zinc finger protein egl-43): WBPaper00003422
- top-1 (DNA topoisomerase 1): WBPaper00040927
- nlp-11 (Neuropeptide-like peptide 11): WBPaper00004975
- nfya-1 (Nuclear transcription factor Y subunit nfya-1): WBPaper00064848
- srab-12 (Serpentine Receptor, class AB (class A-like)): WBPaper00024667
- unc-47 (Vesicular GABA transporter): uncertain, WBPaper00050266
- trp-4 (Ion transport domain-containing protein): WBPaper00060815 | enriched, WBPaper00061340
- ceh-32 (Homeobox protein ceh-32): WBPaper00060123 | enriched, WBPaper00061340; WBPaper00061651
- deg-3 (Acetylcholine receptor subunit alpha-type deg-3): WBPaper00002167
- pnc-1 (nicotinamidase): WBPaper00045161
- oig-1 (Immunoglobulin domain-containing protein oig-1): uncertain
- daf-9 (3-ketosteroid oxygenase;Cytochrome P450): WBPaper00005054
- exc-7 (RRM domain-containing protein): WBPaper00058767 | enriched, WBPaper00061340
- nlp-6 (Neuropeptide-Like Protein): WBPaper00004975 | enriched, WBPaper00061340
- ttll-11 (Tubulin polyglutamylase ttll-11): WBPaper00053343
- zfh-2 (Zinc Finger and Homeobox;Zinc finger homeobox protein 4;Zinc finger protein): WBPaper00060123 | enriched, WBPaper00061340
- unc-9 (Innexin;Innexin unc-9): WBPaper00034741
- lgc-55 (Ligand-Gated ion Channel): WBPaper00033406
- che-2 (WD_REPEATS_REGION domain-containing protein): WBPaper00003761 | enriched, WBPaper00061340
- daf-1 (Cell surface receptor daf-1): WBPaper00004282
- ref-2 (Zinc finger transcription factor ref-2): WBPaper00053165 | enriched, WBPaper00061340
- inx-12 (Innexin-12): WBPaper00034741
- arrd-4 (Arrestin C-terminal-like domain-containing protein): WBPaper00060815
- agr-1 (Agrin): WBPaper00030960 | enriched, WBPaper00061340; WBPaper00061651
- efn-2 (Ephrin RBD domain-containing protein): WBPaper00044067
- deg-1 (Degenerin deg-1): WBPaper00002711 | enriched, WBPaper00061340
- acc-2 (Acetylcholine-gated chloride channel subunit acc-2): WBPaper00060815
- flp-3 (TPLGTMRF-amide): WBPaper00003889; WBPaper00024197; WBPaper00060815; 2 more | enriched, WBPaper00061340; WBPaper00061651
- nfyb-1 (Nuclear transcription factor Y subunit nfyb-1): WBPaper00064848
- aqp-6 (Aquaporin): WBPaper00029039 | enriched, WBPaper00061340

Genes expressed here: WBPaper00060123 (13):
ceh-44, ceh-88, ceh-74, ceh-38, ceh-18, ceh-21, ceh-58, ceh-82, ceh-41, ceh-30, ceh-100, ceh-39, ceh-43

Genes expressed here: enriched, WBPaper00061340 (255):
acc-3, acr-12, alr-1, amt-3, aqp-12, arl-13, arl-3, B0222.15, B0302.5, B0563.6, bbln-1, bbs-1, bbs-2, bbs-4, bbs-5, bbs-8, bbs-9, C02B10.3, C04A11.1, C04B4.4, C05E11.3, C08G9.1, C09D4.1, C14A11.5, C25B8.8,
C27A2.8, C31H5.5, C33A12.3, C33A12.4, C35E7.4, C43H6.6, C44B11.6, C54H2.4, cah-2, cah-6, calf-1, casy-1, ccep-290, cdh-9, cert-1, cest-26, cfh-1, cfz-2, che-11, che-12, che-13, che-3, cla-1, clc-31, clc-6,
cle-1, cls-1, cpx-1, D2096.6, daf-10, daf-19, dhhc-11, dhrr-1, dhs-17, drn-1, dsl-1, dyf-1, dyf-11, dyf-13, dyf-2, dyf-3, dyf-5, dyf-6, dylt-2, egl-18, egl-21, egl-47, ehs-1, elt-6, ets-5,
F01E11.3, F09B12.5, F13E6.2, F15G9.5, F19G12.11, F22B7.9, F22F4.5, F31A3.5, F32B5.1, F32H2.7, F35A5.8, F41E7.9, F47G4.5, F48E3.9, F49C5.7, F49E10.4, F49E12.8, F53G12.4, F54E4.3, F55E10.5, F55G1.15, F57B1.5, F57B7.2, F58H1.5, F59B10.2,
F59F3.6, F59G1.4, fbxb-69, frm-8, gar-2, gasr-8, gcy-28, glb-14, glb-20, grd-12, H03A11.2, hil-7, his-35, hot-6, hsp-16.2, hsp-16.41, hsp-16.48, ift-139, ift-20, ift-74, ift-81, ifta-1, ifta-2, igcm-4, jbts-14,
K01D12.7, K05B2.2, K07C11.10, K08F8.7, K11H12.7, klp-6, kmo-2, lag-2, lec-3, lfi-1, lgc-20, lgc-57, lgc-58, lhpp-1, lin-2, lin-5, lntl-1, lron-3, magu-3, maph-9, marc-5, mec-9, mfb-1, mfsd-6, mks-1,
mks-2, mks-3, mks-5, mks-6, mksr-1, mksr-2, msi-1, nhr-15, nhr-154, nhr-194, nhr-213, nphp-1, nphp-2, nphp-4, npr-29, npr-33, nssp-35, nssp-60, nssp-7, nssp-84, nstp-10, osm-1, osm-12, osm-5, osta-1,
pfut-1, pghm-1, picc-1, prp-6, ptp-3, R01H2.8, R07E5.17, R09A8.5, R10E11.5, R11G1.1, rab-28, rab-3, ric-19, rig-5, sbt-1, sdz-24, set-11, slc-17.1, snt-1, spp-2, sqr-1, srp-6, sue-1, sup-12, syd-1,
T02G5.3, T03G11.10, T10B5.4, T14B4.8, T19C3.3, T19D12.6, T22E5.6, T23F2.3, T28D6.4, tba-6, tbc-7, tbcb-1, tctn-1, tent-5, tmem-107, tmem-138, tmem-17, tmem-218, tmem-231, tppp-1, ttr-3, twk-13, twk-17, ugt-50, unc-1,
unc-41, unc-53, unc-58, vhp-1, W01D2.3, W05H12.1, wdr-60, xbx-1, xbx-4, Y102A11A.9, Y17D7B.10, Y17G7B.22, Y53F4B.62, Y54E10BL.3, Y54G2A.26, Y57E12AR.1, Y57G11B.6, Y71G12B.31, Y97E10C.1, ZC13.2, ZC132.11, ZC443.2, ZC581.9, ZK1067.4, ZK1320.13,
ZK287.1, ZK721.3, ZK757.2, ZK813.5, zmp-5

Genes expressed here: enriched, WBPaper00061340; WBPaper00061651 (26):
- AH9.6 (uncharacterized protein)
- B0393.7 (EGF-like domain-containing protein)
- C01G5.25 (uncharacterized protein)
- C45G9.11 (uncharacterized protein)
- C52G5.3 (uncharacterized protein)
- che-10 (Rootletin)
- D1081.6 (Carn_acyltransf domain-containing protein)
- D2007.2 (MSP domain-containing protein;Major sperm protein)
- dyf-18 (Protein kinase domain-containing protein)
- F35D11.1 (Protein quiver)
- F36H9.7 (UPAR/Ly6 domain-containing protein)
- F58H7.1 (Fibronectin type-III domain-containing protein)
- glna-3 (Putative glutaminase 3)
- klp-13 (Kinesin-like protein)
- nssp-4 (uncharacterized protein)
- nssp-72 (Neuropeptide-Like Protein)
- spe-46 (uncharacterized protein)
- T05C12.11 (uncharacterized protein)
- tba-9 (Tubulin alpha chain)
- tbb-4 (Tubulin beta-4 chain)
- tpan-1 (Antitoxin)
- twk-18 (TWiK family of potassium channels protein 18)
- twk-9 (Potassium channel domain-containing protein;TWiK family of potassium channels protein 9)
- twnk-1 (SF4 helicase domain-containing protein)
- Y97E10AL.1 (Protein stum homolog)
- zchc-1A (Zinc finger C2HC domain-containing protein zchc-1A)

Genes expressed here: enriched, WBPaper00061651 (10):
nlp-101 nlp-41 flp-24 ser-7 K04C2.3 F56C4.1 secs-1 nssp-44 Y105C5B.17 pgal-1
